# MAD1L1

Organism: Homo sapiens
Source: miEAA, NPInter precursor

microRNAs (5):
- hsa-mir-99b
- hsa-mir-150
- hsa-mir-6838
- hsa-mir-107
- hsa-mir-99a
